abolished macroautophagy during leucine starvation
Schizosaccharomyces pombe, PomBase single-locus phenotype annotations

A cellular process phenotype in which macroautophagy does not occur when the cell is subject to leucine starvation.

Identifier: FYPO:0007803
Synonyms: abolished macroautophagy during cellular response to leucine starvation; abolished macroautophagy during leucine depletion; abolished macroautophagy during leucine deprivation; macroautophagy abolished during leucine starvation
Parent terms: is a abolished macroautophagy; is a abnormal metabolic process

Genes whose perturbation gives this phenotype (7):
- yih1 (protein Yih1): yih1+ (wild_type, Overexpression, gel electrophoresis) PMID:33534698
- cpc2 (40S ribosomal protein RACK1): cpc2delta (deletion, gel electrophoresis) PMID:33534698
- gcn3 (translation initiation factor eIF2B alpha subunit Gcn3): gcn3delta (deletion, gel electrophoresis) PMID:33534698
- gcn1 (translation initiation regulator Gcn1): gcn1delta (deletion, gel electrophoresis) PMID:33534698
- gcn2 (eIF2 alpha kinase Gcn2): gcn2delta (deletion, gel electrophoresis) PMID:33534698
- fil1 (zf-GATA type transcription factor): fil1delta (deletion, gel electrophoresis) PMID:33534698
- tif211 (translation initiation factor eIF2 subunit alpha): tif211-S52A (amino_acid_mutation, Not assayed or wild type, Electrophoretic mobility shift assay data) PMID:33534698
